Organism: Rattus norvegicus
Source: miEAA, miRWalk Pathways mature

microRNAs (4):
- rno-let-7d-5p
- rno-miR-1-3p
- rno-miR-24-3p
- rno-miR-290

microRNA set: P00049 Parkinson disease
